Disease: familial non-medullary thyroid cancer
Species: Homo sapiens
Database: DisGeNET, curated associations
UMLS: C4733333
Class: Neoplastic Process

Associated genes (4):
- BRAF (B-Raf proto-oncogene, serine/threonine kinase): score 0.31; GENOMICS_ENGLAND; 1 papers
- MSH6 (mutS homolog 6): score 0.30; GENOMICS_ENGLAND; 1 papers
- MEN1 (menin 1): score 0.30; GENOMICS_ENGLAND; 1 papers
- MSH2 (mutS homolog 2): score 0.30; GENOMICS_ENGLAND; 1 papers
